# ZBTB17 (zinc finger and BTB domain containing 17)

Organism: Homo sapiens
Source: ChEA3 tissue library, urinary
Content: genes co-expressed with the factor in samples of this tissue

Co-expressed genes (300):
DCAF15, XAB2, CIC, REXO1, RFX1, GMEB2, MIIP, ZNF579, TMEM240, SSBP4, CBARP, ZNF787, RBM10, SAMD1, SRRT, FZR1, DUS3L, CSNK1G2, FBRSL1, PANK4, MBD3, MAP1S, AXIN1, SART1, CNTROB,
CCAR2, CEP131, PLEKHM2, DOT1L, TCF3, FASTK, NELFB, BRAT1, DRD4, SCAF1, MUS81, TYK2, MLLT1, PHRF1, EGLN2, FIZ1, GNL1, OTUD5, MAP2K7, CCDC102A, ELL, ZNF865, TMEM201, CPSF1, TMEM259,
MEPCE, PIAS4, CDK11B, MAP3K10, CLASRP, PPP1R12C, ARHGAP39, RHOT2, ADGRL1, DUSP8, GPSM1, SCNN1D, NCKAP5L, WIZ, DHX38, TCAP, DENND4B, TBKBP1, TBL3, PPP1R3F, CAPN10, ABHD17A, RCE1, HMG20B, ERF,
ZNF316, DYRK1B, LEMD2, CTDP1, DVL1, ANKRD11, TRIM28, SBF1, BAP1, ZSWIM4, C1orf159, KMT2B, SCRIB, SUPT5H, SUGP1, FAM171A2, MAP7D1, ZNF653, HSPBP1, P2RY11, USP20, TAF6L, PEX14, MED16, PRR7,
ZNF668, PROB1, STRN4, IRF2BP1, LMF2, MED25, ATG4B, CTB-50L17.10, ARHGDIA, TRMT1, CXXC1, DAPK3, SRF, POLRMT, KCTD15, PTPN23, STK11, INPPL1, CDC37, DDX54, ADAT3, ZNF282, SH2B2, SMARCA4, ATN1,
RFNG, CEP164, YJU2B, PIDD1, CBX8, MEX3D, DXO, RNF31, ISYNA1, SPINDOC, CCDC61, SGTA, GJC2, PTOV1, PEX6, SCYL1, UBE2J2, MAST2, ZNF775, EBF4, NBPF25P, ANKRD13B, DMPK, SBNO2, NECTIN2,
CHERP, STARD3, INTS15, TUT1, LRCH4, TSSC4, ZNF335, PTMS, ARMC5, SYDE1, PCED1A, FGD1, GIGYF1, SPOUT1, ASXL1, TESK1, RASSF1, CTU1, CCHCR1, UCKL1, FOXD1, XRCC3, DYNC2I2, PELP1, NPHP4,
ACAP3, AKAP8L, IP6K1, DOHH, ARHGAP33, AP2A1, CRTC1, NLGN2, ANO8, E4F1, SAMD11, CCDC22, FKRP, MVB12A, KRABD3, NOC4L, CC2D1A, NACC1, BRSK1, TMEM39B, SPSB3, PAK4, GDI1, SIN3B, ADAMTS13,
ZNF646, LRFN4, INAFM1, PCIF1, SNAPC4, EDC4, FXR2, ZC3H3, CHTF18, DBN1, SPPL2B, POLRMTP1, MIB2, MED26, MXD3, DHX34, AP3D1, GIT1, CACTIN, BTBD2, WDR18, CDK11A, TSC22D4, LONP1, PIM3,
ULK1, CENPT, CAPN15, CDK9, PCSK4, TMEM222, MAP2K2, ZNF574, NFKB2, INTS1, SIX5, RAVER1, HSF1, KLC2, ZBTB48, GRIN3B, RING1, TELO2, CRTC2, SAP25, KAT2A, E2F1, STX10, MEF2B, KLHL17,
CTC-281F24.5, ACD, KLF16, HYI, CASKIN1, STK25, IRF3, ATG4D, HES4, SPRN, TAF6, B3GALT6, NDOR1, AC093838.4, RALY, ZFYVE27, KAT5, C2CD4C, PRR12, DDX41, SGSM3, PITPNM1, PRKCSH, CTXN1, POLD1,
ZNF628, PNKP, BICRA, MTA1, RP11-528A10.1, UBALD1, B4GALNT4, SMPD4, ZDHHC8, TECPR1, WHRN, SNRNP70, THOP1, MEGF8, B3GAT3, MAPK7, SKI, XRCC1, TCEA2, ATP13A1, ZNF219, TCAF1P1, EIF3G, SYMPK, ZNF414
